# double-stranded DNA binding (GO:0003690)

Organism: Caenorhabditis elegans
Source: WormEnrichr library GO Molecular Function AutoRIF Predicted zscore
Set type: genes predicted for the term from their co-expression with genes already linked to it

Genes (200):
Y4C6B.1, dog-1, lsy-22, miz-1, ekl-6, F10G7.9, C27A2.12, coh-1, bath-9, T24B8.3, mbk-2, spdl-1, Y34D9A.3, hrpa-1, T07F8.1, xpo-1, ekl-4, pdi-2, F09C8.2, R05D3.8, gei-4, phm-2, gtnt-17, dgn-1, nyn-2,
Y47G6A.15, T26C12.3, let-526, lron-11, atg-5, swsn-7, grd-2, skr-21, let-418, fbxc-40, ani-1, dpy-27, cdl-1, sam-4, trm-1, C30B5.6, T09B4.5, unc-84, hpk-1, cyd-1, baz-2, myrf-2, dao-5, pkn-1, sto-1,
hda-6, C06B8.7, sas-7, pir-2, snpc-1.1, let-607, cnt-2, bed-2, R03E9.2, dpy-21, E01G4.6, sur-2, rho-1, tam-1, mnp-1, lin-66, lsy-12, chd-7, Y57A10A.37, gck-1, wrt-6, nono-1, Y79H2A.3, pxd-1, atz-1,
mec-8, inx-2, his-24, mdt-18, cdt-1, eat-20, cbp-1, gid-1, mig-10, dlg-1, rib-2, C08F1.10, Y60A3A.11, adr-1, vav-1, pign-1, C55A6.10, lit-1, Y67H2A.10, bli-2, F25B4.3, pis-1, bet-2, col-175, unc-101,
sex-1, wnk-1, igcm-3, gtnt-28, nra-3, EEED8.15, Y43D4A.5, ced-4, rol-1, pola-1, col-71, swan-2, mix-1, Y43F8B.2, hil-2, zer-1, emb-30, col-79, swsn-1, puf-9, inx-3, tir-1, bli-6, rnp-1, ztf-13,
epc-1, csk-1, pqn-21, afd-1, Y105C5A.21, pygo-1, F26A10.2, ebax-1, knl-2, M03D4.5, cht-1, Y51H7C.13, din-1, hmg-1.2, zip-7, epn-1, wrt-4, ten-1, F33E2.5, alg-2, col-110, snrp-200, gei-8, Y82E9BR.17, elof-1,
cdc-25.2, dct-10, Y47H9C.9, gtnt-18, nurf-1, ZK1053.4, F19C6.2, nrd-1, ZK484.3, BE0003N10.6, col-73, K10B3.5, ain-2, K10C3.4, sap-49, hlh-14, algn-8, dao-4, wbp-2, cogc-8, ncl-1, dnc-1, sel-12, gex-2, wdr-46,
F53G2.1, F08G2.7, mig-13, vps-51, hil-3, mig-38, rsa-2, ztf-18, ztf-6, sys-1, rec-1, htz-1, ztf-8, pbrm-1, scc-3, cyk-4, fbxc-51, pes-8, efl-3, C36B7.6, capg-1, sas-5, hmg-1.1, set-16, F46H5.4
